Organism: Homo sapiens
Source: DisGeNET, all sources
Class: Congenital Abnormality

Score 0.3 or more (8):
DGKK, HSD3B2, MAMLD1, ATF3, HOXA13, HOXD13, GLI3, HHIP

Score 0.1 to 0.3 (265):
FGF10, FGF8, FGFR2, AR, NR5A1, SRY, CYP17A1, MID1, WT1, SOX9, MAP3K1, HAAO, TMEM70, ABL1, ACTA1, ADK, NR0B1, ARCN1, ARVCF, ZFHX3, RERE, ATR, ATRX, BRCA1, BRAF,
BRCA2, BUB1B, CDC6, CDC42, CDKN1C, CHRNG, COL3A1, COMT, COX7B, CREBBP, CTBP1, CYB5A, CYP21A2, DHCR7, DKC1, DNAH6, DVL1, DVL3, EFNB1, EP300, ERCC4, EVC, FANCA, FANCC, FANCD2,
FANCE, FANCB, FANCF, FANCG, GPC4, FGFR1, FOXC1, FLG, FLNA, MTOR, FZD2, GABRD, GATA4, GPC3, GLI1, GP1BB, HBA1, HBA2, HCCS, MNX1, HNF4A, HOXA3, HOXA4, IGF2, KCNMA1,
KRAS, LETM1, LFNG, LIG4, LMNA, SMAD4, MECP2, KMT2A, NEB, NOTCH2, SIX6, ORC1, ORC4, PAX6, PCNT, PDE4D, PEX1, PEX6, PEX10, PEX12, PEX13, PEX14, PITX2, POLE, POR,
PRKAR1A, PSPH, PTPN11, PEX19, PEX2, PEX5, RAC1, RAD21, RAD51, RAD51C, RAF1, RAP1A, RAP1B, RBBP8, RPL10, RPL35A, RREB1, SALL1, SKI, SMS, SOX2, SRD5A2, SSR4, DENND2B, STAR,
VAMP7, TBX1, HNF1B, TFAP2A, NKX2-1, HIRA, UBA1, UBE2A, UFD1, KDM6A, WHCR, NSD2, NELFA, WNT5A, WNT7A, XRCC2, KMT2D, MKKS, SMC1A, NAA10, CDC45, CUL4B, OGT, PEX3, KCNAB2,
TP63, DCHS1, PEX11B, TAX1BP1, SMC3, COG1, PEX16, SEC24C, PHACTR2, TMEM94, KIAA0586, PTDSS1, CUL7, FIG4, WASHC5, MED12, HUWE1, PQBP1, ZMPSTE24, APC2, KLHL41, MAD2L2, DLL3, KDM5B, CPLX1,
MAPRE2, POLR3A, EXOC3, CILK1, OBSL1, SPECC1L, ZFPM2, GRIP1, PIGN, ORC6, NIPBL, RTTN, SIN3A, SETBP1, KIFBP, FBXL4, GREM1, CCDC22, SETD2, CCDC59, UBE2T, TBX22, GMNN, RLIM, DACT1,
DYNC2LI1, SUFU, WWOX, FGFRL1, WNT4, NDUFB11, SAMD9, BCOR, NSUN2, FANCL, RFWD3, SETD5, FANCI, PEX26, VAC14, ERMARD, MCTP2, HDAC8, LMOD3, GATAD2B, ARID1B, WDR35, FANCM, DMRT3, EEFSEC,
PIEZO2, PRDM16, NSD1, ALG12, FAT4, PALB2, EHMT1, CSPP1, FRAS1, B9D2, CDT1, MED25, CDCA7, CCDC8, BRIP1, SLX4, HES7, ATPAF2, TTC8, DNAJC19, KLHL40, EVC2, RIPPLY2, CCDC26, B3GLCT,
MESP2, ESCO2, ARX, UBR1, TAPT1, TUBB, HYLS1, JMJD1C, H19, RSPO1, HOXA-AS2, CCDST, FREM2, KIF7, KCNMA1-AS1

Score below 0.1, mostly text-mined (93):
ESR1, ESR2, CYP19A1, BMP7, CYP1A1, HSD17B3, FKBP4, GSTM1, GSTT1, INSL3, MMP11, SRD5A1, TGFB1, ZEB2, ARNT2, WTIP, AFP, AGRP, AHR, AKT1, AMH, ARSD, SCARB1, CD44, KLF6,
CYP1B1, CYP2B6, CYP11A1, CYP27B1, DMD, EFNB2, ELN, EMX2, EYA1, PTK2B, FOS, FOSB, GABPA, HOXB6, IRF6, JUN, JUNB, JUND, LAMA5, LHCGR, MSD, MTHFR, MYBPH, MYH11, NFE2L2,
NHS, PDGFRA, PIK3CA, PIK3CB, PIK3CD, PIK3CG, PIP, MAPK8, MAPK9, RMRP, SHH, SOD1, STAT3, TGFBR1, TGFBR2, UROD, SF1, ZFY, ARTN, ZMYM3, EIF2AK3, WTAP, MAFB, EDIL3, TPPP,
DKK1, PLA2G15, CD207, WT1-AS, HSD17B7, BNC2, CHD7, CHPT1, PROK2, DHRS11, IRX6, RNF128, DHDDS, FLAD1, DOCK11, PRSS3P2, HSD17B13, MIR145

Disease: Hypospadias
UMLS: C0848558
